Panel: Overgrowth
Species: Homo sapiens
Database: PanelApp Australia gene panels (green: diagnostic grade; amber: borderline; red: low evidence)
Description: This panel was developed and is maintained by VCGS. It contains genes associated with generalised overgrowth of prenatal or postnatal onset. Generalised overgrowth is characterised by a relatively proportionate increase in stature (length or height) and/or head circumference at least two standard deviations above the mean compared to the age‐related peer group. This panel does not contain genes causing segmental overgrowth. Chromosomal testing/methylation studies are recommended prior to sequencing for the diagnosis of Beckwith-Wiedemann syndrome. Please also refer to the Macrocephaly panel if head growth is primarily or disproportionately affected.
Parent terms: is a Dysmorphic and congenital abnormality syndromes

Genes on the panel (31):
- ABCC9 (ATP binding cassette subfamily C member 9): green, (monoallelic; Hypertrichotic osteochondrodysplasia, MIM# 239850; Cantu syndrome) PMID:22610116 PMID:22608503
- AKT2 (AKT serine/threonine kinase 2): green, (monoallelic; Hypoinsulinemic hypoglycemia with hemihypertrophy, MIM#	240900) PMID:21979934
- BRWD3 (bromodomain and WD repeat domain containing 3): green, (x-linked; Intellectual developmental disorder, X-linked 93, OMIM # 300659) PMID:17668385 PMID:30628072
- CDKN1C (cyclin dependent kinase inhibitor 1C): green, (monoallelic; Beckwith-Wiedemann syndrome, MIM# 130650)
- CHD8 (chromodomain helicase DNA binding protein 8): green, (monoallelic; {Autism, susceptibility to, 18} 615032; Neurodevelopmental disorder, MONDO:0700092, CHD8-associated) PMID:31980904
- DIS3L2 (DIS3 like 3'-5' exoribonuclease 2): green, (biallelic; Perlman syndrome, MIM# 267000) PMID:22306653 PMID:28328139
- DNMT3A (DNA methyltransferase 3 alpha): green, (monoallelic; Tatton-Brown-Rahman syndrome, OMIM# 615879) PMID:24614070
- EED (embryonic ectoderm development): green, (monoallelic; Cohen-Gibson syndrome, MIM# 617561) PMID:25787343 PMID:27193220
- EZH2 (enhancer of zeste 2 polycomb repressive complex 2 subunit): green, (monoallelic; Weaver syndrome MIM#277590) PMID:29244146 PMID:23865096
- FIBP (FGF1 intracellular binding protein): green, (biallelic; Thauvin-Robinet-Faivre syndrome, MIM#617107) PMID:40099975 PMID:37876348
- GLI3 (GLI family zinc finger 3): amber, (unknown)
- GPC3 (glypican 3): green, (x-linked; Simpson-Golabi-Behmel syndrome, type 1, MIM# 312870)
- H1-4 (H1.4 linker histone, cluster member): green, (monoallelic; Rahman syndrome, MIM# 617537) PMID:28475857 PMID:33270410
- KMT5B (lysine methyltransferase 5B): amber, (monoallelic; Intellectual developmental disorder, autosomal dominant 51 MIM# 617788) PMID:25363768 PMID:28191889
- MED12 (mediator complex subunit 12): amber, (x-linked; Lujan-Fryns syndrome, MIM# 309520; Opitz-Kaveggia syndrome, MIM# 305450)
- MTOR (mechanistic target of rapamycin kinase): green, (monoallelic; Smith-Kingsmore syndrome, MIM# 616638) PMID:27830187
- NFIX (nuclear factor I X): green, (monoallelic; Sotos syndrome 2, MIM# 614753; Malan syndrome) PMID:33034087 PMID:29897170
- NSD1 (nuclear receptor binding SET domain protein 1): green, (monoallelic; Sotos syndrome 1, MIM# 117550)
- OFD1 (OFD1 centriole and centriolar satellite protein): amber, (x-linked; Simpson-Golabi-Behmel syndrome, type 2, MIM# 300209) PMID:16783569 PMID:27589329
- PDGFRB (platelet derived growth factor receptor beta): green, (monoallelic; Kosaki overgrowth syndrome, MIM# 616592) PMID:25454926 PMID:32291752
- PHF6 (PHD finger protein 6): red, (x-linked; Borjeson-Forssman-Lehmann syndrome, MIM# 301900)
- PIK3CA (phosphatidylinositol-4,5-bisphosphate 3-kinase catalytic subunit alpha): green, (monoallelic; Cowden syndrome 5, MIM# 615108) PMID:23246288 PMID:32362992
- PPP2R5D (protein phosphatase 2 regulatory subunit B'delta): green, (monoallelic; Houge-Janssens syndrome 1, MIM#616355) PMID:26168268 PMID:25972378
- PTCH1 (patched 1): red, (unknown; Basal cell nevus syndrome, MIM# 109400)
- PTEN (phosphatase and tensin homolog): green, (monoallelic; Cowden syndrome 1, MIM# 158350; Macrocephaly/autism syndrome, MIM# 605309) PMID:31433956 PMID:31609537
- RNF125 (ring finger protein 125): green, (monoallelic; Tenorio syndrome, MIM# 616260) PMID:25196541
- RNF135 (ring finger protein 135): red, (unknown)
- SETD2 (SET domain containing 2, histone lysine methyltransferase): green, (monoallelic; Luscan-Lumish syndrome, MIM#616831) PMID:29681085
- SPIN4 (spindlin family member 4): amber, (x-linked; Lui-Jee-Baron syndrome MIM#301114) PMID:36927955
- SUZ12 (SUZ12 polycomb repressive complex 2 subunit): green, (monoallelic; Imagawa-Matsumoto syndrome, MIM# 618786) PMID:31736240 PMID:28229514
- TCF20 (transcription factor 20): amber, (monoallelic; Developmental delay with variable intellectual impairment and behavioral abnormalities, AD, MIM#618430) PMID:30739909 PMID:30819258
